Gene list: Stem cell:Pancreas
Species: Homo sapiens
Database: Enrichr library CellMarker Augmented 2021
Set type: marker genes of a cell type
Resource: http://biocc.hrbmu.edu.cn/CellMarker/

Genes (98):
- FSIP2 (fibrous sheath interacting protein 2)
- PTBP2 (polypyrimidine tract binding protein 2)
- TSSC2 (tumor suppressing subtransferable candidate 2 (pseudogene))
- INTU (inturned planar cell polarity protein)
- ZNF891 (zinc finger protein 891)
- IGSF1 (immunoglobulin superfamily member 1)
- TYRO3 (TYRO3 protein tyrosine kinase)
- SEMA6A (semaphorin 6A)
- LIN28A (lin-28 RNA binding posttranscriptional regulator A)
- PCDHA4 (protocadherin alpha 4)
- PTCHD1 (patched domain containing 1)
- CNTNAP2 (contactin associated protein 2)
- ZBTB8B (zinc finger and BTB domain containing 8B)
- PCDHA10 (protocadherin alpha 10)
- DDX25 (DEAD-box helicase 25)
- ZNF814 (zinc finger protein 814)
- COL9A1 (collagen type IX alpha 1 chain)
- PRDM14 (PR/SET domain 14)
- MAPKAPK5 (MAPK activated protein kinase 5)
- APELA (apelin receptor early endogenous ligand)
- MAGI2 (membrane associated guanylate kinase, WW and PDZ domain containing 2)
- CHST6 (carbohydrate sulfotransferase 6)
- ASB3 (ankyrin repeat and SOCS box containing 3)
- FAT3 (FAT atypical cadherin 3)
- ZNF793 (zinc finger protein 793)
- RPAP2 (RNA polymerase II associated protein 2)
- GRID2 (glutamate ionotropic receptor delta type subunit 2)
- ACBD7 (acyl-CoA binding domain containing 7)
- CSPG4P12 (chondroitin sulfate proteoglycan 4 pseudogene 12)
- FGF13 (fibroblast growth factor 13)
- CA14 (carbonic anhydrase 14)
- CCDC169 (coiled-coil domain containing 169)
- ZNF850 (zinc finger protein 850)
- CDH8 (cadherin 8)
- ACVR2B (activin A receptor type 2B)
- ASTN2 (astrotactin 2)
- TRIM71 (tripartite motif containing 71)
- TMEM45A (transmembrane protein 45A)
- HUNK (hormonally up-regulated Neu-associated kinase)
- NANOG (Nanog homeobox)
- KPNA5 (karyopherin subunit alpha 5)
- CRIPTO (cripto, EGF-CFC family member)
- ADCY2 (adenylate cyclase 2)
- DPPA4 (developmental pluripotency associated 4)
- ZNF445 (zinc finger protein 445)
- BMPR1A (bone morphogenetic protein receptor type 1A)
- ZSCAN10 (zinc finger and SCAN domain containing 10)
- PREX2 (phosphatidylinositol-3,4,5-trisphosphate dependent Rac exchange factor 2)
- CECR2 (CECR2 histone acetyl-lysine reader)
- L1TD1 (LINE1 type transposase domain containing 1)
- ZNF483 (zinc finger protein 483)
- SHISA9 (shisa family member 9)
- ADAMTSL3 (ADAMTS like 3)
- NANOGP1 (Nanog homeobox pseudogene 1)
- KIAA1328 (KIAA1328)
- ZNF121 (zinc finger protein 121)
- POU5F1 (POU class 5 homeobox 1)
- MIPOL1 (mirror-image polydactyly 1)
- DENND2A (DENN domain containing 2A)
- LRIG2 (leucine rich repeats and immunoglobulin like domains 2)
- TBC1D8B (TBC1 domain family member 8B)
- ARHGAP28 (Rho GTPase activating protein 28)
- B3GALT5 (beta-1,3-galactosyltransferase 5)
- RGMA (repulsive guidance molecule BMP co-receptor a)
- POU2F1 (POU class 2 homeobox 1)
- VRTN (vertebrae development associated)
- L2HGDH (L-2-hydroxyglutarate dehydrogenase)
- FAM221A (family with sequence similarity 221 member A)
- NOS1 (nitric oxide synthase 1)
- MGAT4C (MGAT4 family member C)
- TERF1 (telomeric repeat binding factor 1)
- PDE4C (phosphodiesterase 4C)
- ZNF519 (zinc finger protein 519)
- LRRTM4 (leucine rich repeat transmembrane neuronal 4)
- FOXI3 (forkhead box I3)
- ZBTB8A (zinc finger and BTB domain containing 8A)
- B3GALT1 (beta-1,3-galactosyltransferase 1)
- ZNF660 (zinc finger protein 660)
- TMEM132B (transmembrane protein 132B)
- CDKL5 (cyclin dependent kinase like 5)
- GLB1L3 (galactosidase beta 1 like 3)
- ORC4 (origin recognition complex subunit 4)
- ATXN3 (ataxin 3)
- SPMIP5 (sperm microtubule inner protein 5)
- PCDH11X (protocadherin 11 X-linked)
- SLCO1A2 (solute carrier organic anion transporter family member 1A2)
- LGR5 (leucine rich repeat containing G protein-coupled receptor 5)
- ATCAY (ATCAY kinesin light chain interacting caytaxin)
- HIF3A (hypoxia inducible factor 3 subunit alpha)
- SHPRH (SNF2 histone linker PHD RING helicase)
- ZFP42 (ZFP42 zinc finger protein)
- CHRNA7 (cholinergic receptor nicotinic alpha 7 subunit)
- WDPCP (WD repeat containing planar cell polarity effector)
- NANOGP8 (Nanog homeobox retrogene P8)
- SLC35E3 (solute carrier family 35 member E3)
- WNK3 (WNK lysine deficient protein kinase 3)
- IGDCC3 (immunoglobulin superfamily DCC subclass member 3)
- PLEKHA5 (pleckstrin homology domain containing A5)
